# NELFE (part 1 of 4)

Organism: Homo sapiens
Source: Harmonizome dataset ENCODE Transcription Factor Targets
Set type: transcription factor
Association: target gene-transcription factor associations by binding of transcription factor near transcription start site of gene
Measurement: transcription factor DNA-binding by ChIP-seq

negative elongation factor complex member E. The protein encoded by this gene is part of a complex termed negative elongation factor (NELF) which represses RNA polymerase II transcript elongation. This protein bears similarity to nuclear RNA-binding proteins; however, it has not been demonstrated that this protein binds RNA. The protein contains a tract of alternating basic and acidic residues, largely arginine (R) and aspartic acid (D). The gene localizes to the major histocompatibility complex (MHC) class III region on chromosome 6. [provided by RefSeq, Jul 2008] (NCBI Entrez Gene Database, 7936)

Genes (10002):
TIPE1, TAF15, DHX15, ACOT2, TFRC, NPC1, ITGA3, NRM, SETD7, MPEG1, SCAI, PRR12, POLR3C, TRAK2, MAP3K10, THAP3, PIGQ, NAMPT, PDZD11, NME6, FOS, PTGES3L, OLFM4, SAMD14, OGFR,
HMG20B, JOSD1, GUCD1, ITGB2, BCORL1, ACADS, TSR3, ANKIB1, BLOC1S3, PFDN6, LMAN2L, NPM3, DIRAS2, H2BC3, SDHD, LAGE3, SLC39A6, ITIH3, EPOP, SHFL, EMC8, AAR2, MOCOS, RELCH, RDM1,
KRR1, IDS, TNFRSF8, H2BC4, PRNP, PIK3AP1, RTEL1, COQ10A, COPZ1, KTI12, ELMO1, ACADL, UBA6, TRMU, HASPIN, ZNF324, GYS1, SLC37A2, COPS4, ZNF787, MAN1B1, COMMD4, PDE7A, OTUD7B, P3H3,
NHEJ1, YBX1, DAGLB, ABCD3, HSP90AA1, DFFA, DAND5, IGSF9B, PRCP, COPS7A, CITED2, MRPL41, RHBDF2, ZNF467, RND1, GGACT, CNN2, PRKAB2, HSF4, DNAL4, HOXC5, OXCT1, H4C1, MRPL22, RAB3D,
TMCO4, BCS1L, TUBGCP3, GAPDH, ALG12, CAPN8, PKD2L2, ZBTB24, MCM5, TDRD3, DDI2, ZNF443, PREP, NAA60, SAV1, SNX13, DGKD, ACBD7, HYAL3, TPRG1L, PRPF39, PSME2, EP300, IFNAR1, ERGIC3,
CTNNBL1, ENTPD6, H3C11, KLHL22, HIPK3, TRIOBP, FBXW2, CIRBP, ANP32A, ZNF746, ACSL1, FAF2, EXOSC8, SERAC1, CDKN3, RPS25, ZFX, AMACR, LRRCC1, APOA1, ANKRD13C, RPS6KA2, ALDOA, TOLLIP, YES1,
STX5, ZNF436, LACTBL1, PGGT1B, LEKR1, ZMYM3, WDR90, UBE2M, FLII, UBASH3A, CD248, CCDC127, RPL36AL, CCNI, ARMCX4, ZFAND3, ARHGEF39, NAGLU, COBLL1, GJD3, ATP8B3, SGTA, DNAAF9, ATP6V1A, SNORD65,
GSTO2, PYGO2, NUP155, MKLN1, ZDHHC16, SLC31A2, PTTG1IP, CNOT12, NELFB, SEPSECS, GTSE1, KIF2A, LSM11, CAT, PIGK, ZBTB2, ECH1, ABCD1, LPIN1, PLEK2, IFT88, DNM1, MRPS2, ABRACL, TRIP11,
NUP54, CHST10, EPC1, SMNDC1, GOLM2, FAM91A1, SMC6, SPAG7, ZBTB26, METTL17, HDHD3, FHIP2B, MMADHC, CDC42, SMAD6, PLEKHH1, KDM2B, RTN4IP1, TCTN1, ADAP1, IL12RB1, TMEM41B, NHLRC2, SEC63, AMD1P2,
UBE2Q2, TLNRD1, SENP8, TOMM22, PTPN22, MMGT1, DYNC1I2, RUNX2, DNALI1, MEIOB, ANK3, GNL3L, HNRNPC, METRN, CLNS1A, SMTN, MAFG, UBR2, RNF19A, ADAR, HOOK2, SSR1, AANAT, SSRP1, SEC62,
TMEM9B, EPN2, SND1, TRAPPC8, ZNF473, NFE2L2, TSPAN31, CEP104, ELP6, ZFAS1, DET1, GADD45G, NINJ1, RAD50, MCEE, USP39, PSMD3, RAB2B, BRK1, SMAD3, HOXA1, FAM89B, MRPS7, SPIDR, AP4S1,
TMEM205, TBP, MIB1, FIBP, NFKB1, TMEM167B, CDKL5, SUPV3L1, CRAMP1, TCF4, BCAM, CCDC122, PTCD2, PRELID3A, AEN, PLEKHA4, DAD1, COMT, ANAPC13, XRN1, NFKBIZ, FEN1, URGCP, DLST, SUSD1,
LIMS1, FBP2, THAP2, PKD1L3, ZNF672, SHF, DPH7, RO60, ODF2L, HSCB, MS4A1, SYT11, TMOD4, IKZF1, UCK2, GASK1B, DHX35, PMF1, LSM3, IDH1, JMJD7, CMTM6, RRM2B, MYO1H, MGAT5,
ZNF524, C5orf52, KIF7, COMMD2, FNDC8, MARCHF6, FBH1, ZNF143, PACC1, CDC14A, KPNA3, SLC15A4, RNF170, PARG, RIMBP3, PDCL, MTAP, SSH1, PENK, EEIG1, ZNF821, GPT2, TMCC1, TEDC2, CERS4,
SNORD57, HMGXB3, GSTM5, NFU1, PPP2R3A, CXXC5, NSMAF, CD96, KIAA1143, UBC, ITPRIPL1, LRP11, ZFP41, ORC2, PKN2, GPALPP1, DTD1, EXTL3, YTHDF3, NAA30, LDLR, EPM2AIP1, GEN1, SNRNP35, ARL14EP,
PPIB, COQ2, WDR12, ACVR2A, COXFA4L2, ADM2, UNC119, RDH14, STK40, TMEM102, RANBP2, LRIF1, NIPSNAP1, ZMAT3, DTL, GFOD1, UPK1A, CBFA2T3, ZSWIM7, CEP44, CDK5R1, ALDH16A1, NDUFA2, WNK1, PRPSAP2,
PPP1R18, SLC9D1, SNIP1, JARID2, SNX27, DDIT3, SERBP1, RRAGC, BYSL, LMAN2, SH3BGRL, WBP1L, SMAP1, PMS2, CASTOR1, C6orf118, INTS6, LRP4, DSCC1, CNN3, MLF2, DDO, NCOR2, CTDSPL, ARF4,
NEDD4, NOXA1, CDK6, ZDHHC7, CNOT6L, ZDHHC24, TRMT112, DENND10, TRIM26, GPM6A, PRPF40B, FKBP7, DCAKD, TNIP1, MED14, FOXS1, H3C7, PSPH, TOMM40, AFG2A, ZNF688, ZNF565, DYNLT4, COPG2, LACTB,
IL10RA, XPC, RPL6, NEK6, DNAJC10, NUP35, SEMA3G, KAT8, SPATA22, GINS2, INTS7, MTERF3, NCOA7, ABCA2, MSTO1, TUBD1, LRP1, SNRNP40, PTGR2, STYXL1, USP49, NUP214, MIR10B, ELMO2, GSTZ1,
NUCKS1, PHB2, SNORA26, ARL2, GFM2, FANCI, BUD13, BORCS5, NUDT8, RAB11A, NDUFS6, STK25, PLXNB2, TOMM40L, ZNF627, SPICE1, CDC14B, PPARA, TTC14, MORN5, ZNF322, SRP72, PABIR2, RABAC1, HSDL2,
DENND11, SUPT6H, DCUN1D5, RCL1, SRGAP3, AIFM2, TXNDC16, ALG3, PCTP, UBLCP1, EIF1AX, ZMYM2, SLC5A3, STING1, PACS1, SCAF11, ZMIZ2, ARAP1, MRPS14, YAF2, DENND3, ARL2BP, MED1, SNORA44, RNF135,
SNORD27, PTPDC1, SEMA7A, SLC20A2, EEPD1, WTAP, SHB, ACTR1A, BIRC6, SNORA41, SNORA69, RNF6, P2RY2, EBF1, P2RY13, TCEA2, FOXRED2, FBXO45, GAS5, ATP5PO, MACO1, CD69, TMEM170A, TXNL4A, FBXW5,
COA5, CPTP, TMEM44, FDX1, SLC68A1, SNRPF, SARS1, LTAP1, HSPA2, PSMD7, RNF2, ZFYVE26, GPR65, C1QTNF6, C6orf89, POLL, PARP4, WWP1, OSTC, SASH3, ENTPD7, INSL6, RALB, GNAT1, ZBTB25,
SMCR8, ZNF629, WBP11, ATPAF1, PIK3R5, USP19, UBN1, TBC1D13, ING3, AVPR1B, ABTB2, MIEN1, SYF2, H3C4, OCLN, SDC1, POGK, RRM2, CUL4A, BAK1, FAM110A, TAL1, MAPDA, C19orf25, ERP27,
PROS1, RGS9, TSPO, ARNT, RAB5A, OLFML3, ULK4, RPRD1B, ZBTB10, ZNF706, LCMT1, ECI1, MAP2K1, TMEM221, PVALB, RSF1, STIMATE, SLC4A7, MAN1A1, GINS3, DRC9, FGL2, COPRS, ATP5MF, TMEM186,
ASL, TMEM208, SLC25A26, POLK, PYGL, ZDHHC1, POGLUT1, RPS2, AKAP8, SPOUT1, TCEANC2, UBE3C, ACTMAP, ARHGAP20, GCAT, RBBP4, ZNF213, RBBP5, VEZF1, DNAJC21, EMC6, NT5C3A, SH3BP5L, IFRD1, CLPP,
TRIM8, CPEB3, CCZ1, SOCS1, PANK2, COX15, IL6R, YDJC, DAG1, RBM3, VAV2, KATNB1, DEF8, MYO7A, GABPA, CD86, CDC25A, PHLDA2, MORF4L2, TRMT61A, ANXA4, LIPT1, PPP1R13L, PDHX, FIP1L1,
CEBPD, CEBPZ, TADA2A, PDCD1, LPCAT3, BNIP2, SNHG8, ENTREP3, CMC1, RCC1L, DOCK9, ATL1, ADAM15, PTPRJ, PDS5A, LRSAM1, GID4, VCP, MGST2, PYURF, ZNF664, SNAPC1, TEFM, H2AC14, KMT2C,
PCBD1, RGS14, DNASE1L3, ENSA, SNORA80B, NECAB3, H3-3B, FASTK, GEMIN7, NDUFC1, FANCE, RFC1, USO1, C11orf68, CDC20, C2CD2, SNRNP200, SYK, AP1G2, MND1, CLSTN3, MRTO4, COMMD10, TNFRSF14, RPL23A,
SNORA17B, IRF2BPL, CAND1, PEX10, WASL, SINHCAF, LMNA, BRD4, PCSK9, ZWILCH, SEC22B, MAP1S, STK11, RIOX1, WDHD1, LSM2, UGP2, SP4, DBI, LDAH, SUZ12, TPI1, ALDH4A1, SURF4, CHRM4,
CECR2, MED19, ZNF496, A4GALT, ERLIN1, TXN, DNAJB4, UBQLN2, EIF4H, PUS3, PTK2, TERT, PAXX, RAB20, CARMIL3, TMEM245, MRPL51, NIT2, ZNF449, SIX5, LAMTOR1, DLK2, ARL13B, LYNX1, RBM28,
SELENOH, CTTN, WDR54, TMEM167A, SCPEP1, NDUFB6, TBC1D2, SNORD52, MPG, APBA1, BCAS2, EMC10, NSMCE2, ZNF395, WRAP73, ARMH3, BAG1, GLUD1, POLR3B, IL17D, CYC1, ITPK1, ATP13A1, SNORD61, MTCH2,
CENPO, PTRHD1, POLR2B, POGLUT2, HACD3, VPS4A, ZBTB7A, RAB18, CEP120, TMED9, DNAJC4, TRAM1, MOGS, DTX3, NEK3, PDIA3, PTPN7, AICDA, FBXO38, PFKP, OXSM, XRCC5, DDX21, HIBCH, HMGCR,
GTF2H4, STIP1, SERHL, CEPT1, RNFT1, PRDX3, SDHAF2, SENP2, SLC16A10, HAGH, TET2, EVI2B, BRPF1, INAVA, SEC14L1, IQGAP3, IKBIP, NOTCH1, VPS37A, H2AC17, HECTD3, LMBRD1, CTH, INTS8, API5,
ATL3, TFE3, MSL2, RPL21, PDCD6, H2BC11, NCF4, NDUFA3, GMIP, ZNHIT6, CASTOR2, FAM53C, B3GNT9, LASP1, FARP2, LMBRD2, TCF25, ZBTB6, ZNF616, GOT1, TICRR, SLC25A3, RABL2A, CCDC112, PAPOLG,
S100A1, RFC3, TIPRL, KSR2, CASP1, NCKAP5L, PGM2, BOLA2, UBQLN4, GPCPD1, PER3, UBXN2B, H2AC11, MAP3K1, C2orf42, TMEM8B, CDK4, PHETA1, ZNF23, TRPM4, ZNF423, DUSP13B, SCP2, PPP1R14B, POLR2J,
ZFTRAF1, SIRT4, VPS54, IFI27L1, MMUT, ZCWPW1, RNF151, CNOT1, GAREM1, AOX1, CDK18, ENPP5, TXNDC12, CSF2RBP1, USP38, PCMTD2, SMDT1, LTV1, NRIP1, ACY3, LARS2, SNRPE, SERINC5, ATP11C, TAF1D,
CDIP1, RPL27, ARHGDIA, GRAP, FMC1, PPA2, POLR3H, NME2, SLC7A4, RHOC, PIP5K1C, GPAA1, ZNF628, PARP16, REXO2, PRIMPOL, ABCB8, NCKAP1, CDK19, PEX6, SLC48A1, LOXL3, INVS, TNFRSF18, SKAP2,
SSR4, PHF20, SSR2, GIMAP4, DCAF5, NUMB, S100A7A, SSNA1, CCSER2, ARFGEF1, RABEP1, IQGAP1, INSR, FCAMR, RASA2, SZT2, POMK, MIGA2, TWSG1, PLSCR3, CENPE, MAP3K8, ARMC8, PFN1, ABCB6,
CYP2W1, ELMOD2, DDX27, ZNF592, FADS3, ZKSCAN3, PDRG1, TGDS, CBX4, CSTF2, ZNF275, INO80, IRF9, ECE1, CASKIN2, FAM117A, TBC1D10A, CACYBP, AFG3L2, ZNF446, ETFBKMT, NR2C2, HSBP1, GPR107, RPS6KB1,
NINL, APMAP, HNRNPUL1, PACRG, NAPEPLD, INTS12, WDR5, ZDHHC12, C14orf119, LMTK2, H2AC6, LRRC32, MIR148A, EGLN2, ZBTB45, CCNL1, NUDT18, FKBPL, PIK3R6, GALR3, FAHD2A, DNAJC28, SLFN13, ARPC5, POLR3A,
NOL8, SLC39A13, ELAVL1, MATN1, MAPK1IP1L, GBA1, C4orf33, GIPC1, INPP4A, SLC9A6, PLCG1, ZNF638, PKN1, NAT2, PPP1R35, LIME1, MAT2A, PPP1R12B, MIR212, ASCC2, AGPAT4, XIAP, RASIP1, AKT1, RHOT2,
FAM227A, DHRS1, SLC1A5, PXN, PEX19, TMEM45A, C9orf78, SELENOO, MBOAT1, TMEM95, TRIP13, CCDC171, RIC8A, OVCA2, ATG9A, EGLN3, TRIB1, FAM204A, FBXO3, DNAJC12, PTPN2, POT1, CYB561D2, BFAR, TBL3,
ANKRD13A, UMPS, EIF4G1, DGUOK, DCAF13, IPO9, SNORD42B, GTF3C3, BLCAP, DEDD, ZBED6, OSGEP, SHOX2, DERL1, NUP58, HADHA, SEC11A, SOCS4, ERCC3, PNLDC1, TRAPPC3, MYPOP, MIR143, SDHC, NSUN3,
FGD3, AMFR, GMEB2, MYNN, MFN1, LARP7, NUSAP1, NANS, CDR2, UIMC1, SNORD76, DCTN5, TRAIP, RCOR3, GOT2, DUSP23, ACVR1B, MCPH1, COX6B2, HLA-DMB, BTBD8, DBF4, HDHD2, GRM8, EEF1AKMT2,
PIH1D1, SERTAD1, PHGDH, SNORA6, TSPAN33, PITPNM2, TMEM158, COG4, CCDC28A, RNF216, TMEM237, TMEM214, TRMT44, LRCH3, TMBIM4, RETREG3, ATOSA, PC, RMDN1, CEP78, PTPN6, DNAJB11, TRPC2, HSPA14, AGBL2,
PAXIP1, CDC42EP4, COPA, BUD31, PSMA2, GOLPH3L, EXOSC7, ZSWIM9, CDK13, HNRNPM, CRYL1, ACTR8, TRIM3, PGAP2, SPIB, AVEN, RPL14, RNF43, BCL9, PRMT5, FARSB, MTX1, NOLC1, SOX12, EML6,
ATXN7, CYP2U1, DRAM2, DNAJB1, ELOVL5, IP6K1, TPT1, LRPAP1, BLTP2, SKIL, MED23, TIMM23, TSLP, SETD1A, DHX33, RNF208, PRODH, SRGAP2, PEX11B, IFT20, CA12, COXFA4L3, C1GALT1, PICK1, CDCA3,
BLM, VPS36, BAHCC1, CCM2, ETV4, TIGD3, TMEM33, RASSF3, MOV10, ZNF146, SLC16A1, INPP5E, DDX47, DAZAP2, MELK, PES1, MAU2, SETMAR, ZRANB2, SMCHD1, SLC49A4, ZBTB18, VARS2, HIRA, YKT6,
BCL2A1, ZNF212, ANKMY2, PRR13, RITA1, TMEM135, AXIN2, PML, CD300LF, KIF11, CTSD, TRUB2, USP12, ILRUN, SH3BP2, MYL12B, ZCCHC10, MTR, EEIG2, C20orf96, SSB, CRH, SH2B3, HSD17B8, GSE1,
XYLB, TSTD2, SUGP1, CKAP2L, TBC1D23, DVL2, KREMEN2, RIPK1, RIMKLA, PARD6A, TJAP1, MOSPD3, CC2D1A, POLR3K, EARS2, UBN2, CCDC90B, ENPP4, MDM2, CSNK2A2, RABGEF1, UQCC6, DOCK8, ARHGEF12, REL,
BRDT, HOXA10, XPO4, NIPSNAP3B, SNORD28, HIBADH, CCDC174, SLC25A34, MRPS6, SOAT1, RASAL1, MRPL58, FHOD1, HCRT, TIMM44, KHDRBS1, C19orf38, DDX23, NUP107, NDUFA11, ZNF22, PIM3, KIF9, PPP1R1B, ADAM17,
MAST2, SURF6, FITM2, PLCL1, GAL3ST2, TXNL4B, ZNF383, OTUD1, CDR2L, PPM1B, RPL37, PYCR2, PPP2R5D, CUL5, PRPF31, ANKRD39, UFSP2, ROR2, TRNAU1AP, NACA, HSPA8, ALS2, CCDC181, INO80E, SPC25,
LIG3, NUF2, HMOX1, KLHDC10, DAPK2, PIK3R4, CEP63, MORF4L1, UQCC1, SLC35F2, STRN3, MITD1, USP48, WDR59, CTNNA3, PPWD1, TIMELESS, NUBP2, REX1BD, OSBPL2, ETS2, LRPPRC, HCFC1R1, DHFR, PRDM4,
HNRNPA1, PHLPP2, NAGA, CDC42EP3, GAL, ERCC4, ISG20L2, CHCHD4, NCF2, RBM8A, SNX32, UBE2B, SH3TC2, TGIF1, CYBC1, SLC35E3, VAC14, RHOQ, KEAP1, SLC25A15, EXOSC3, ATP5MC1, MOCS1, CSF2RA, KAT2A,
FBXL22, DUSP11, ARHGAP17, PAF1, LIAS, RPS15A, VPS37C, SARM1, GSTP1, TOM1L1, PNRC2, NOP53, SHLD1, GFUS, GPD1L, HERC6, POLRMT, TFAP4, SACK1D, HCST, CSF1, ZNF710, RBIS, BLMH, NAT8,
SNORD45B, TMEM138, MSH3, DEXI, FUCA2, PIP4K2A, MON1B, PPP2R3C, RTRAF, URM1, PROSER1, RALA, PIP4P1, BBS4, TMEM70, GMPS, CPNE4, MKKS, IDH3B, SCAMP2, NME5, HNF1B, GEM, LOC100129361, MRPS27,
DDB2, DCLRE1C, PRMT6, ORMDL1, MIR3065, TBC1D10B, ACTG1, CFAP57, CYRIB, MCM10, ARHGEF25, PER2, LUC7L, CMTR1, SNORA57, QTRT2, LGMN, LTO1, DLEU2, CEP85, MRPS22, ROCK1, ICOSLG, MRPS11, UQCRC1,
PTPN12, DYNLT3, GRM4, GALC, SKA1, NOP10, DNAJB2, ARHGAP35, NGDN, LIN52, FAM111A, BRCA1, DUS3L, IKBKE, ARFIP1, CNPY4, TOR1A, GTF2E1, TUSC1, C1D, SNRPD1, NDFIP2, CCNL2, SCARB2, ZNF174,
DDX46, TBC1D5, CCDC43, GORASP2, MANF, TSNAX, LSM1, TUBGCP2, PALS1, TACO1, EIF3E, CGRRF1, SMARCAL1, COX18, WBP2, SMG5, PPA1, RNF187, SNORD25, RANBP9, MATN2, BCAR3, OAF, SLC35D1, ABHD1,
VEZT, WNT10A, HAUS5, PSIP1, RPL35A, PIGO, CALHM6, FAHD1, ZFP14, AP2S1, AMMECR1L, ERCC2, TMEM51, RP9, ITSN2, PPME1, FRS2, GAMT, MTHFR, MAPK8, NCKAP1L, NFKBID, ZCRB1, CHKB, PSMG4,
ZSCAN12, RPA3, TINF2, KPNA2, RPS6KA4, ARID5B, MIR636, ZNF580, FAM161B, PDGFA, ZSWIM3, CTPS2, ITPRID2, MORN2, PCLAF, CHIC2, SORT1, MRM1, GDF3, MAP4K2, GGCT, PDK3, LTC4S, MRPL23, ALDH2,
KCTD18, STAU1, INTS6L, MYEF2, MTF1, CKS1B, NFIC, HINFP, H2BC14, DDOST, HPS1, TXN2, KLHL7, SLC4A8, YEATS2, CKS2, ABL2, SSH2, USP32, PIGT, UBA1, RERE, AKAP12, CRKL, TIMM50,
TRAF3IP2, PFAS, ERF, STX2, SF3B1, DACT3, GYPC, ZC3HC1, PRKACA, RAB11B, PDE12, GALNT10, MAVS, SUMO1, NT5DC1, SNRPD2, ATL2, CEP152, SMYD2, PTGR3, WDR24, RAN, BLNK, RBM33, GCC2,
SRFBP1, ANLN, MSN, TWNK, MRPL43, MAP4K1, CSK, LSR, RNF185, RAP2C, SUPT16H, E2F4, AGTR1, CORO1C, FHIP2A, CTDP1, H2AC7, MAX, RNF4, AAAS, CIC, TUBGCP4, CRCP, NAA20, TWF2,
PRICKLE3, DOK2, HSD17B12, ATG4D, CAD, PPCS, BRMS1, ABHD14B, ARMCX5, HEXIM2, ALDH7A1, ETV5, CHPF2, KLHL17, PACSIN2, EIF4B, NOL12, CDC50A, SMARCC1, CLDN12, EXOC7, TFG, CTSC, SBDS, IRF7,
TMUB2, SLIRP, SMUG1, SHTN1, TRIM37, GYG1, RPL32, RSPH9, SENP5, TXNIP, NOS1AP, PDSS2, DNAJC17, EBAG9, UQCRH, MYB, PSMD8, EML2, MDH1B, FBXL5, CEP83, MFN2, MEIS2, MBOAT7, HSD3B7,
TMEM267, ASF1A, SNX19, VAT1, RABL6, ST3GAL1, PRPF4, TRMT5, C11orf71, ANKS1A, TRAPPC5, DESI2, ZFPL1, STARD10, MRPS28, OXA1L, BECN1, MIR425, ITPKC, RACK1, BUD23, TP73, TIMM8A, CLEC16A, YPEL3,
FBXL19, SMC5, CDK2, MPV17, FOXO4, VPS29, TLE4, SLC52A3, IDI1, SLC41A3, TPD52, USP3, IFT122, CPSF6, LAT2, C2CD3, PEF1, TXNDC5, MBOAT2, MCL1, PAQR7, PNP, SNX21, MTHFD1, SH3PXD2A,
ARFGEF3, DYNLT2, COPS5, TRIM41, DOK1, HLA-DQB1, YIPF6, LSM4, TLE1, HCFC2, CHLSN, HILPDA, KMT2B, CUX1, PSMG1, HOXD8, CYFIP1, CPSF7, EIF5, TMEM256, ADSS1, PLOD1, TMEM131, MPND, TARDBP,
ZNF551, GNPTAB, SPSB3, B3GNT2, MRPL19, POLR1D, FBXL6, ANO10, DCTN2, PLS3, LFNG, GTF2F2, MORC2, LHFPL4, RELL1, SNHG7, ITFG1, IER3IP1, RHOB, ID2, TP53BP2, LZTR1, GAK, DDIT4L, KIN,
RNF141, RAPGEFL1, RBM45, UBE2J1, UFSP1, RPS19, MSRB2, CUL1, RDH13, AGPAT2, LRRC8D, RNF181, WIPI2, ATRAID, EIF3D, RRP7A, RFNG, KMT2E, EPM2A, TMOD1, CAB39, AGA, UBE2E1, PA2G4, CBY1,
COPS9, NAPSA, BANF1, RPS12, GALNT6, MTMR12, ATP6V1C1, DHODH, CCHCR1, MIRLET7E, SELENOM, ALDH3B1, CDC37, ODR4, PPP4C, GRIK4, DAP3, CCNA2, TRRAP, UBAP1, RTCA, WDR45B, TTL, PSMA7, VILL,
RINT1, NRBF2, ATP7A, SUPT7L, DUSP16, NHERF4, ERMP1, ALPL, TGFA, PRKRA, PIGY, LATS1, FAM162A, EGR1, TSEN15, HSP90AB1, INTS11, POLE4, ARL6IP1, DPYSL2, CTC1, EXOSC10, CSNK1A1, SLC25A22, CD1D,
DCP2, CNPY2, ABCC10, SETD5, CMPK1, RUBCN, TMPO, TBCC, MIR3960, FMNL2, SNTB2, GABBR1, COMTD1, GADD45B, ERCC1, DSCR8, TARS3, JAK3, RMND5B, RNF31, PRKAA1, DDN, MIRLET7I, NRBP1, SKIC3,
ZDHHC14, BICD2, EHBP1L1, DDIAS, DIDO1, SLC25A45, DDX6, TIMCC, PEX26, SRPK1, ADAMTS6, RASAL2, SH3GLB1, DGCR6, RPL13A, GTF2B, CREB1, ADAM8, AGRN, PABIR1, SHOC2, SSMEM1, SGSM2, RAB39A, PRPS1,
HIPK1, SKIC2, DHPS, STYX, ADAMTS4, AFG3L1P, ATP2A3, SGF29, AKTIP, STRAP, SUCLG1, RIOK3, SLC25A5, NEIL2, CLK4, MAP2K7, CD274, POLA2, TAP1, MRPS24, HPF1, FOSL1, PSMA6, RBFOX2, GPHN,
PSMC6, SEC23IP, NEDD9, FGD6, ZSWIM8, DDHD2, VIM, CRIM1, PORCN, DXO, APPL1, PDPK1, STUM, DOCK11, NMNAT1, RNF115, ATAD1, RBM26, BANK1, CTNND1, RNPC3, SNORA7A, CSNK1E, DIMT1, DUSP4,
OTUD5, SIPA1L1, APLP2, PHOSPHO2, MIPOL1, C2orf68, CD83, SLC4A2, PTGER4, IL6ST, NDOR1, CCDC28B, CYB5B, ADIPOR1, QDPR, HAT1, GATA1, CDH17, TATDN3, IKBKG, LSM14B, PRKCE, SPAG4, FNIP1, MIPEP,
AMD1, TMEM161A, FLVCR1, DLG1, KPNA1, AGO2, VRK1, KLHL12, MZF1, RPLP2, DOP1B, XAF1, IMMT, GAA, BTBD1, MRPL35, PIMREG, OGFOD2, FADS6, RECQL4, NSDHL, CSRNP1, SNORA17A, NLRC4, PSMC3IP,
SCARNA2, CBFA2T2, SLC30A3, PPP3CB, ZHX2, TSPAN6, ARPC5L, RAD17, FZD6, PLA2G12A, TUBG2, MRPS34, HADH, HEMK1, RPLP0, SNORD43, ABCA7, TRIM40, NVL, OTUD4, MAST3, KIAA0319L, SLX1B, RCBTB1, SLC22A15,
FPGT, VMA21, MAGOHB, MICU2, PARP9, TOPBP1, GTF3A, ATRX, SYNGR4, ATP5MC3, ATF6B, TNIK, ATP6V1G1, TBC1D16, TMEM127, TK1, CHKA, NRARP, INPP5B, SLC26A6, NMRAL1, PDIA2, ATP6V1G2, ABCB10, NDUFB7,
MAP7D1, PUM2, CDC27, COG5, EFCAB14, TBC1D20, EIF2A, MINDY3, TPM4, PSMB6, UNC93B1, SFRP2, ZBTB39, RBM12B, DNAJC14, ADNP, ACTR10, FMNL3, NEMP2, CHD1L, SFSWAP, ZNF408, USP47, MARCKSL1, REV1,
MST1R, IGBP1, MEPCE, EXTL1, RIPOR1, HMGXB4, ZMYM6, DPAGT1, KDM5D, LDHA, NDUFB8, RAI14, ABHD18, DSEL, CHPT1, AGAP3, DHDDS, SEC16A, RING1, ARID3A, PDIK1L, SBNO1, PPP1R13B, ARGLU1, CERS5,
E2F2, DNM2, RECQL5, STK3, ACER3, RPL5, REEP2, ARFIP2, SUSD6, PHLDB3, HNRNPL, SLC2A4, IPO8, AAMDC, RPL24, SLC44A2, HORMAD2, ORC1, EIF5A, RPGR, H2AZ1, IST1, MPZL1, TEKTIP1, IREB2,
EML4, MARCHF2, MRPL49, HOXA3, PLTP, TMEM201, SPG11, RAD23B, RNF168, GOLGA1, SLC35D4, GNG3, ZNF316, RFXANK, TSLIG1, STAT3, PRRC2C, FHIP1B, GPR18, SURF1, APP, EVPL, PCP4, KCTD7, SMARCAD1,
SEC14L2, MTFP1, XPR1, CCDC15, ARL5B, IL2RG, TMEM243, EIF3F, TMEM106C, ABCC1, SIX2, STT3B, LAPTM4B, ETV1, VPS51, PRDM15, ITGB1, ENDOG, INO80D, SLC38A9, WDR77, HLA-DOA, IDH2, KMT5C, ANKRD52,
AURKAIP1, MEIG1, ALG1, TBK1, FAM193A, LAMTOR3, SUN2, TP53INP2, MIR484, TIMM22, TAB2, TFR2, DPH3, HGH1, GALNT14, SGTB, SLX4IP, CFAP119, ARV1, WDR62, MRPL33, RFX7, DIPK2A, C10orf88, XPA,
FAAP24, PYGB, CLPTM1L, ZFYVE21, TRIM62, MVP, PTCD3, NABP1, NAE1, CNEP1R1, SPHK2, SIX4, STAT5B, ZNF91, FLOT1, PLK2, SKA3, PRMT1, N4BP2, KLF16, PUM3, H2BP2, BIK, CDCA7, CAPZB,
GNL2, MRPL40, PPIP5K2, SNORD99, SMG1, DDX24, TAF6L, SPACA9, CKLF, HHAT, PLEKHA8, KAT5, CNNM2, TSPYL1, ERCC8, PCGF1, SHISA5, CSGALNACT1, AVIL, GNG5, MSH2, ELP1, IQCE, CCN4, KDM4B,
BCL6, DPP3, LMTK3, CCDC92, EML5, SDF2L1, USP31, NRDC, POFUT4, AIRN, CD300LG, SMPD5, CFLAR, CD84, XPNPEP3, KPNA4, RWDD2B, BACC1, GCSH, RTN4R, CLOCK, LRBA, NSF, UBE2I, PCYT1A,
ZNF784, NSA2, UBE2V1, HDAC5, ARL4D, HS1BP3, CDKL3, MICU1, KYNU, L2HGDH, RASGRP3, SLC66A1, PUM1, TCOF1, THAP7, FSCN1, CCDC85B, RNU12, VMAC, MED26, UBE2F, IKZF3, DNAJB12, ANKRD27, SCYL1,
ZNF567, VDAC2, UBL5, GABPB1, MPC1, HACD1, DDX31, VPS50, DNMT3A, KIF16B, MAGED1, RPL22, NPRL2, LRRC8C, KCNK10, MFHAS1, PRDM11, ASCC1, CHCHD3, CLP1, METTL5, ACAD9, PLD4, C12orf57, RAB8B,
PFDN5, CTNNBIP1, UNKL, CBX3, USP21, CNST, MAPKAPK3, ZNF319, ABHD12, NREP, SNORD68, AHI1, GLP1R, TRAPPC11, SUMF2, SLC39A1, F3, CD24, GON4L, CCNT2, POU2AF1, SDF4, ZNRD2, HEXIM1, FNBP1,
SNORD60, MKRN2, H4C16, RPL31, EPG5, PHKA2, PRDX2, TMEM163, TBC1D15, SMIM3, PPP2R5C, BET1L, RPL41, MBNL3, TENT2, FTSJ3, PIN1, KIF3A, CAAP1, ACOX3, MCM9, CDC25C, CAPZA2, ANKRD16, NRP1,
CTSH, NCF1, ADAMTS3, KIF4A, OAZ1, CD200, COPS3, CHRDL1, MIS12, TMEM126A, ARID5A, NFAT5, TIMM21, ENKUR, CENPQ, DNASE1L1, GFER, NR4A2, MARCKS, TRAPPC2L, MSI2, SMIM5, ATG101, ME2, GPBP1L1,
SNORA61, ITM2C, PPRC1, CD72, TNPO1, CCDC47, CCDC124, PRKRIP1, MGAT1, MBD2, TESC, BIN2, RBM6, STARD5, RALGAPB, NTF4, ZNF622, GLUL, TMT1A, UAP1, UQCC2, SRRM2, ZFP64, COG8, TOR3A,
MIR210, PPP1R3B, BORCS7, RIPPLY3, HNRNPH1, ABI2, CSKMT, ELL2, OLFML2A, RPL10A, FBXW8, ZCCHC17, PMM1, AGBL3, PHTF2, TMEM64, PPP2R1A, CHUK, C2orf76, CCIN, NKRF, FBXO2, UBQLN1, SEPTIN2, UNG,
NR2C1, LIN9, LYSMD2, B3GALNT2, ANKHD1, ZNF613, SNX9, ELL, GOLM1, PNKD, TMEM240, RPL29, PARD6B, FOXD2, KIAA1549, MRPL55, ORAI2, ECT2, CSTF2T, TM9SF3, DNAJA4, COG1, RPP25L, PPID, DGKQ,
VOPP1, ETS1, CEBPE, RRAD, CDKN2A, MTIF2, MIR152, USE1, SLC6A6, HNRNPLL, CEP295, SCARNA17, TAF7, KRTCAP3, CBR1, MRPL27, PFKM, AP1S1, SMIM19, SLC39A4, DGKE, LHPP, ITGA4, INCA1, ARPC2,
NDUFC2, SCT, DMAC1, C19orf44, CHD3, APOBEC1, SPATA2, TAF3, NME4, BTG1, DRG1, SNORD93, CNOT9, CDT1, LRRC46, TMEM238, MIOS, MAPRE1, PSME3, CDC123, ATP5MC2, STRA8, CSTF3, NUP205, PAIP2

Link: http://www.ncbi.nlm.nih.gov/gene/7936
